ribosome
Candidozyma auris, Gene Ontology annotations

An intracellular organelle, about 200 A in diameter, consisting of RNA and protein. It is the site of protein biosynthesis resulting from translation of messenger RNA (mRNA). It consists of two subunits, one large and one small, each containing only protein and RNA. Both the ribosome and its subunits are characterized by their sedimentation coefficients, expressed in Svedberg units (symbol: S). Hence, the prokaryotic ribosome (70S) comprises a large (50S) subunit and a small (30S) subunit, while the eukaryotic ribosome (80S) comprises a large (60S) subunit and a small (40S) subunit. Two sites on the ribosomal large subunit are involved in translation, namely the aminoacyl site (A site) and peptidyl site (P site). Ribosomes from prokaryotes, eukaryotes, mitochondria, and chloroplasts have characteristically distinct ribosomal proteins.

Identifier: GO:0005840
Parent terms: is a intracellular membraneless organelle
Child terms with annotated genes: organellar ribosome (3); ribosomal subunit (45)
Aspect: cellular component
Evidence codes: IEA electronic annotation

Genes annotated directly: located in, IEA (196):
B9J08_005336, B9J08_000734, B9J08_005152, CJI97_003349, B9J08_000713, B9J08_003755, CJI97_003830, B9J08_001128, B9J08_002779, CJI97_003388, CJI97_005042, CJI97_005419, B9J08_002473, B9J08_002809, CJI97_000896, CJI97_000607, B9J08_003677, CJI97_001066, B9J08_003582, B9J08_003248, B9J08_000698, B9J08_003274, CJI97_000728, B9J08_005150, CJI97_000187,
CJI97_003633, CJI97_003730, CJI97_000556, B9J08_000091, CJI97_002622, CJI97_001298, B9J08_003127, B9J08_004391, B9J08_003273, B9J08_005253, CJI97_000634, B9J08_003605, CJI97_001478, B9J08_000771, CJI97_004087, CJI97_003829, B9J08_003089, B9J08_000254, CJI97_000212, B9J08_002961, B9J08_000064, CJI97_005435, CJI97_002834, CJI97_004691, CJI97_003708,
B9J08_000604, B9J08_002277, B9J08_000632, CJI97_003363, B9J08_003249, CJI97_002864, B9J08_004990, B9J08_000554, CJI97_000729, B9J08_002921, B9J08_003919, CJI97_003094, B9J08_003953, B9J08_003384, CJI97_000568, CJI97_000712, CJI97_004209, CJI97_003162, CJI97_000141, CJI97_000461, B9J08_003756, B9J08_003288, CJI97_002995, B9J08_001686, B9J08_003331,
CJI97_000699, B9J08_005312, B9J08_000998, CJI97_003325, B9J08_000038, B9J08_004958, B9J08_003655, CJI97_000219, CJI97_004780, CJI97_005363, B9J08_000346, B9J08_005099, CJI97_004495, CJI97_004454, B9J08_003011, B9J08_003935, B9J08_000823, CJI97_001820, CJI97_003082, CJI97_001912, CJI97_002159, CJI97_003678, CJI97_003323, B9J08_000142, CJI97_003603,
B9J08_003596, CJI97_002546, B9J08_002605, CJI97_002614, B9J08_003560, CJI97_005040, CJI97_001328, CJI97_005335, B9J08_000107, CJI97_003324, B9J08_003313, B9J08_000090, CJI97_004303, B9J08_001870, CJI97_003752, CJI97_000255, B9J08_005324, CJI97_003032, B9J08_002786, B9J08_004238, CJI97_004069, B9J08_003634, B9J08_002802, CJI97_000841, CJI97_005236,
CJI97_003468, CJI97_003459, B9J08_002367, B9J08_001081, B9J08_003023, B9J08_004956, CJI97_001525, CJI97_000606, CJI97_002483, B9J08_000553, CJI97_000555, CJI97_003348, CJI97_005312, B9J08_003393, B9J08_003695, CJI97_004017, B9J08_000136, B9J08_001822, B9J08_000605, CJI97_000112, CJI97_002655, CJI97_001064, CJI97_005183, CJI97_005234, CJI97_001018,
B9J08_004672, CJI97_003406, B9J08_001046, CJI97_000772, CJI97_000147, B9J08_001851, CJI97_000096, B9J08_000727, CJI97_002512, CJI97_003669, B9J08_004146, CJI97_005407, B9J08_005230, CJI97_000714, B9J08_001885, B9J08_000185, B9J08_000217, B9J08_000955, CJI97_002531, CJI97_005396, CJI97_000070, CJI97_000698, CJI97_003199, CJI97_005465, B9J08_005382,
CJI97_002016, CJI97_002659, B9J08_004761, B9J08_004431, B9J08_001044, B9J08_004006, B9J08_002601, B9J08_000697, B9J08_000565, B9J08_005279, CJI97_005082, CJI97_005073, CJI97_003770, B9J08_003530, CJI97_002841, B9J08_005352, CJI97_004102, B9J08_001880, B9J08_000878, B9J08_000461, B9J08_001278

Further genes annotated to more specific terms (22):
B9J08_000203, B9J08_000569, B9J08_000699, B9J08_001708, B9J08_001922, B9J08_001974, B9J08_002622, B9J08_004067, B9J08_004835, B9J08_005005, B9J08_005362, CJI97_000206, CJI97_000572, CJI97_000974, CJI97_001488, CJI97_002370, CJI97_002583, CJI97_003207, CJI97_004135, CJI97_004249, CJI97_004617, CJI97_005088
